Organism: Homo sapiens
Source: Enrichr library Rummagene transcription factors
Set type: gene sets mined from supplementary tables of open-access papers
Resource: https://rummagene.com/

Genes (56):
- IL2RB (interleukin 2 receptor subunit beta)
- PROS1 (protein S)
- LILRA3 (leukocyte immunoglobulin like receptor A3)
- LILRA6 (leukocyte immunoglobulin like receptor A6)
- PLXND1 (plexin D1)
- IL36R (interleukin 36 receptor)
- MAPRE1 (microtubule associated protein RP/EB family member 1)
- MDGA1 (MAM domain containing glycosylphosphatidylinositol anchor 1)
- LILRB5 (leukocyte immunoglobulin like receptor B5)
- XPNPEP1 (X-prolyl aminopeptidase 1)
- APOL4 (apolipoprotein L4)
- CD109 (CD109 molecule)
- DEF6 (DEF6 guanine nucleotide exchange factor)
- KLKB1 (kallikrein B1)
- LILRA4 (leukocyte immunoglobulin like receptor A4)
- LRP4 (LDL receptor related protein 4)
- PLEK (pleckstrin)
- ENTPD6 (ectonucleoside triphosphate diphosphohydrolase 6)
- SCARA5 (scavenger receptor class A member 5)
- LAMC2 (laminin subunit gamma 2)
- LILRB2 (leukocyte immunoglobulin like receptor B2)
- APOL1 (apolipoprotein L1)
- LILRA1 (leukocyte immunoglobulin like receptor A1)
- F2 (coagulation factor II, thrombin)
- PROC (protein C, inactivator of coagulation factors Va and VIIIa)
- PLXNB2 (plexin B2)
- INHBC (inhibin subunit beta C)
- FGG (fibrinogen gamma chain)
- ERAP1 (endoplasmic reticulum aminopeptidase 1)
- MANBA (mannosidase beta)
- SERPINE2 (serpin family E member 2)
- PLCG2 (phospholipase C gamma 2)
- TNFSF12-TNFSF13 (TNFSF12-TNFSF13 readthrough)
- IL6R (interleukin 6 receptor)
- TNFSF15 (TNF superfamily member 15)
- MYOC (myocilin)
- TNFSF8 (TNF superfamily member 8)
- TNFSF12 (TNF superfamily member 12)
- F5 (coagulation factor V)
- TAPBP (TAP binding protein)
- ECM1 (extracellular matrix protein 1)
- GSS (glutathione synthetase)
- F11 (coagulation factor XI)
- DNAJB4 (DnaJ heat shock protein family (Hsp40) member B4)
- LRRC32 (leucine rich repeat containing 32)
- APOL2 (apolipoprotein L2)
- LILRA2 (leukocyte immunoglobulin like receptor A2)
- AGER (advanced glycosylation end-product specific receptor)
- CPA4 (carboxypeptidase A4)
- ABO (ABO, alpha 1-3-N-acetylgalactosaminyltransferase and alpha 1-3-galactosyltransferase)
- RARRES1 (retinoic acid receptor responder 1)
- SNUPN (snurportin 1)
- LILRB1 (leukocyte immunoglobulin like receptor B1)
- IL1R1 (interleukin 1 receptor type 1)
- APOL3 (apolipoprotein L3)
- TLR1 (toll like receptor 1)

Set: PMC9646482-mmc7.xlsx-ST7A MR-EA FDR-Unnamed 2 NR3C2
Study: PMC9646482
